Organism: Candidozyma auris
Source: Gene Ontology annotations
Aspect: biological process
Evidence codes: IEA electronic annotation

Genes annotated directly (3):
- B9J08_003256: acts upstream of or within, IEA
- CJI97_002833: acts upstream of or within, IEA
- CJI97_003331: acts upstream of or within, IEA

GO term: threonyl-tRNA aminoacylation
The process of coupling threonine to threonyl-tRNA, catalyzed by threonyl-tRNA synthetase. The threonyl-tRNA synthetase is a class-II synthetase. The activated amino acid is transferred to the 3'-OH group of a threonine-accetping tRNA.
Identifier: GO:0006435
Parent terms: is a tRNA aminoacylation for protein translation
